# pentose-phosphate shunt, oxidative branch

Organism: Aspergillus nidulans FGSC A4
Source: Gene Ontology annotations
Aspect: biological process
Evidence codes: IBA biological aspect of ancestor; IEA electronic annotation; IMP mutant phenotype

The branch of the pentose-phosphate shunt which involves the oxidation of glucose 6-P and produces ribulose 5-P, reduced NADP+ and carbon dioxide (CO2).

Genes annotated directly (6):
- AN10233: involved in, IBA
- ANIA_00285 (6-phosphogluconolactonase): involved in, IBA
- ANIA_03641 (gluconokinase gukA): involved in, IEA
- ANIA_03954 (NADP(+)-dependent, decarboxylating phosphogluconate dehydrogenase): involved in, IBA; IEA
- creA (transcription factor creA): acts upstream of or within, IMP PMID:16000711
- gsdA: involved in, IBA

Identifier: GO:0009051
Synonyms: oxidative branch, pentose pathway; oxidative pentose phosphate pathway; pentose phosphate pathway, oxidative branch; pentose phosphate shunt, oxidative branch; pentose-phosphate pathway, oxidative branch
Parent terms: is a NADPH regeneration; is a carbohydrate derivative metabolic process; part of pentose-phosphate shunt
